Cell type: Lymphocyte, Intestine, Invasive adenocarcinoma
Species: Mus musculus
Database: CellMarker 2.0
Cell Ontology: CL:0000542
Papers: Tumor-initiating stem cell shapes its microenvironment into an immunosuppressive barrier and pro-tumorigenic niche. Cell reports 2021 (PMID 34496236)
Tissue: Intestine
Condition: Invasive adenocarcinoma

Marker genes (1):
- Lyve1 (lymphatic vessel endothelial hyaluronan receptor 1): experiment (PMID 34496236)
